Disease: syndromic intellectual disability
Species: Xenopus tropicalis
Database: Alliance of Genome Resources disease annotations
Description: An intellectual disability that is characterized by the presence of associated medical and behavioral sign and symptoms.
Identifier: DOID:0050888
Parent terms: is a intellectual disability
Child terms with annotated genes: syndromic X-linked intellectual disability (67); Pan-Chung-Bellen syndrome (1); Fliedner-Zweier syndrome (1); desmosterolosis (1); Ferguson-Bonni neurodevelopmental syndrome (1); impaired intellectual development and distinctive facial features with or without cardiac defects (1); neurodevelopmental disorder with midbrain and hindbrain malformations (1); developmental delay and seizures with or without movement abnormalities (1); intellectual developmental disorder with ocular anomalies and distinctive facial features (3); intellectual disability-severe speech delay-mild dysmorphism syndrome (1); Pitt-Hopkins-like syndrome 2 (1); mega-corpus-callosum syndrome with cerebellar hypoplasia and cortical malformations (1); Kaufman oculocerebrofacial syndrome (1); Bosch-Boonstra-Schaaf optic atrophy syndrome (1); Tatton-Brown-Rahman syndrome (1); Martsolf Syndrome (1)
Evidence codes: IEA electronic annotation

Associated genes (40):
- agap1 (ArfGAP with GTPase domain, ankyrin repeat and PH domain 1): implicated via orthology, IEA based on CenG1A (Dme)
- agap2 (ArfGAP with GTPase domain, ankyrin repeat and PH domain 2): implicated via orthology, IEA based on CenG1A (Dme)
- auts2 (AUTS2, activator of transcription and developmental regulator): implicated via orthology, IEA based on auts2a (Dre)
- brpf1 (bromodomain and PHD finger containing 1): implicated via orthology, IEA based on Brpf1 (Mmu)
- cc2d1a (coiled-coil and C2 domain containing 1A): implicated via orthology, IEA based on l(2)gd1 (Dme)
- cc2d1b (coiled-coil and C2 domain containing 1B): implicated via orthology, IEA based on l(2)gd1 (Dme)
- dot1l (DOT1-like histone H3K79 methyltransferase): implicated via orthology, IEA based on DOT1L (Hsa), gpp (Dme)
- dyrk1a (dual specificity tyrosine-(Y)-phosphorylation regulated kinase 1A): implicated via orthology, IEA based on mnb (Dme)
- dyrk1a.2 (dual-specificity tyrosine-(Y)-phosphorylation regulated kinase 1A, gene 2): implicated via orthology, IEA based on mnb (Dme)
- ep400 (E1A binding protein p400): implicated via orthology, IEA based on dom (Dme)
- ezh1 (enhancer of zeste 1 polycomb repressive complex 2 subunit): implicated via orthology, IEA based on E(z) (Dme)
- ezh2 (enhancer of zeste 2 polycomb repressive complex 2 subunit): implicated via orthology, IEA based on E(z) (Dme)
- fry (FRY microtubule binding protein): implicated via orthology, IEA based on fry (Dme)
- fryl (FRY like transcription coactivator): implicated via orthology, IEA based on fry (Dme)
- gabbr2 (gamma-aminobutyric acid (GABA) B receptor, 2): implicated via orthology, IEA based on GABBR2 (Hsa)
- gtpbp2 (GTP binding protein 2): implicated via orthology, IEA based on Gtpbp2 (Dme)
- kdm5a (lysine demethylase 5A): implicated via orthology, IEA based on Kdm5 (Dme)
- kdm5b (lysine demethylase 5B): implicated via orthology, IEA based on Kdm5 (Dme)
- kdm5c (lysine demethylase 5C): implicated via orthology, IEA based on Kdm5 (Dme)
- LOC100145162 (E1A-binding protein p400): implicated via orthology, IEA based on dom (Dme)
- mrtfa (myocardin related transcription factor A): implicated via orthology, IEA based on Mrtf (Dme)
- mrtfb (myocardin related transcription factor B): implicated via orthology, IEA based on MRTFB (Hsa), Mrtf (Dme)
- myocd (myocardin): implicated via orthology, IEA based on Mrtf (Dme)
- myos (myoskeletin): implicated via orthology, IEA based on Mrtf (Dme)
- nsun6 (NOP2/Sun RNA methyltransferase 6): implicated via orthology, IEA based on Nsun6 (Dme)
- ophn1 (oligophrenin 1): implicated via orthology, IEA based on Ophn1 (Mmu)
- pdzd8 (PDZ domain containing 8): implicated via orthology, IEA based on Pdzd8 (Dme)
- prpf19 (pre-mRNA processing factor 19): implicated via orthology, IEA based on PRPF19 (Hsa), Prp19 (Dme)
- psmc3 (proteasome 26S subunit, ATPase 3): implicated via orthology, IEA based on Rpt5 (Dme)
- psmd11 (proteasome 26S subunit, non-ATPase 11): implicated via orthology, IEA based on Rpn6 (Dme)
- tmem208 (transmembrane protein 208): implicated via orthology, IEA based on TMEM208 (Hsa), Tmem208 (Dme)
- trappc4 (trafficking protein particle complex subunit 4): implicated via orthology, IEA based on TRS23 (Sce)
- trappc6b (trafficking protein particle complex subunit 6B): implicated via orthology, IEA based on trappc6b (Dre)
- u2af2 (U2 small nuclear RNA auxiliary factor 2): implicated via orthology, IEA based on U2af50 (Dme)
- ube2a (ubiquitin conjugating enzyme E2 A): implicated via orthology, IEA based on Ubc6 (Dme)
- ube2b (ubiquitin conjugating enzyme E2 B): implicated via orthology, IEA based on Ubc6 (Dme)
- unc79 (unc-79 homolog, NALCN channel complex subunit): implicated via orthology, IEA based on unc79 (Dme)
- upf1 (UPF1 regulator of nonsense transcripts homolog): implicated via orthology, IEA based on Upf1 (Dme)
- ykt6 (YKT6 v-SNARE homolog): implicated via orthology, IEA based on Ykt6 (Dme)
- zmynd8 (zinc finger, MYND-type containing 8): implicated via orthology, IEA based on Zmynd8 (Dme)

Further genes annotated to more specific terms (78):
aff2, anapc7, ap1s2, arhgap10, arhgap26, arhgap42, arhgef2, arx, atp6ap2, atrx, cask, clcn4, cnksr2, csnk1d, csnk1e, cul4b, ddx3x, dhcr24, dhdds, dnmt3a, eif2s3, fam50a, fgd1, fgd3, fgd4,
fgd6, foxp1, glra2, gria3, hdac8, hnrnph1, hs6st2, hsd17b10, huwe1, igbp1, iqsec2, kdm7a, las1l, mast1, mecp2, med12, med13l, msl3, mtss1, mtss1.2, mtss2, nkap, nono, nr2f1, nrxn1,
phf2, phf6, phf8, pitx2, pola1, pqbp1, prps1, prpsap1, prpsap2, rab39b, rab3gap2, rbmx, rlim, rpl10, scaf4, slc9a6, slc9a7, sms, stag2, taf1, thoc2, ube3b, upf3b, usp9x, wnk3,
zc4h2, zdhhc9, zfx
